Relations of Homo sapiens EPHA1 in curated interaction databases, through Pathway Commons

EPHA1 interacts with AARS2 (IntAct/BioGRID) [PMID 28514442, 33961781]; ABCD3 (IntAct/BioGRID) [PMID 35384245]; ACOT9 (IntAct/BioGRID) [PMID 28514442]; AHCYL1 (IntAct) [PMID 31413325]; AHSA1 (IntAct/BioGRID) [PMID 35384245]; ALK (IntAct/BioGRID) [PMID 14968112]; ANKS1A (IntAct) [PMID 31413325]; AP3M1 (IntAct/BioGRID) [PMID 28514442]; ARMC9 (IntAct/BioGRID) [PMID 28514442, 33961781]; ASH1L (IntAct) [PMID 31413325]; ASPH (BioGRID) [PMID 33961781]; ATXN10 (BioGRID) [PMID 33961781]; BAIAP2L1 (IntAct/BioGRID) [PMID 35384245]; BANF1 (IntAct/BioGRID) [PMID 35384245]; BCKDHA (IntAct/BioGRID) [PMID 35384245]; BCLAF3 (IntAct) [PMID 31413325]; BRICD5 (BioGRID) [PMID 33961781]; BRIX1 (IntAct/BioGRID) [PMID 35384245]; BTAF1 (IntAct/BioGRID) [PMID 28514442]; BTNL2 (BioGRID) [PMID 33961781]; C6 (IntAct/BioGRID) [PMID 35384245]; C7orf50 (IntAct/BioGRID) [PMID 35384245]; CALM1 (BioGRID) [PMID 35384245]; CALM2 (IntAct/BioGRID) [PMID 35384245]; CALM3 (BioGRID) [PMID 35384245].
EPHA1 interacts with CAMK1 (IntAct/BioGRID) [PMID 28514442, 33961781]; CAND1 (BioGRID) [PMID 33961781]; CAND2 (IntAct/BioGRID) [PMID 28514442, 33961781]; CASP10 (IntAct/BioGRID) [PMID 35384245]; CCDC88A (IntAct/BioGRID) [PMID 35384245]; CDC37 (IntAct/BioGRID) [PMID 35384245]; CDKN2A (IntAct/BioGRID) [PMID 35384245]; CEACAM21 (BioGRID) [PMID 33961781]; CEP57L1 (IntAct/BioGRID) [PMID 35384245]; CFH (IntAct/BioGRID) [PMID 35384245]; CILK1 (IntAct/BioGRID) [PMID 35384245]; CKAP5 (IntAct/BioGRID) [PMID 28514442, 33961781]; CLEC4A (BioGRID) [PMID 33961781]; CMAS (IntAct) [PMID 31413325]; CNBP (IntAct/BioGRID) [PMID 35384245]; COPB1 (IntAct) [PMID 31413325]; COPG1 (IntAct/BioGRID) [PMID 35384245]; CTDSP2 (IntAct/BioGRID) [PMID 28065597]; CWC25 (IntAct/BioGRID) [PMID 35384245]; CYFIP2 (IntAct/BioGRID) [PMID 35384245]; DAPK1 (IntAct/BioGRID) [PMID 29513927]; DDX18 (IntAct/BioGRID) [PMID 35384245]; DDX24 (IntAct/BioGRID) [PMID 35384245]; DGKZ (IntAct) [PMID 31413325]; DHX30 (IntAct/BioGRID) [PMID 35384245].
EPHA1 interacts with DIAPH3 (IntAct/BioGRID) [PMID 28514442, 33961781]; DNAH10 (IntAct/BioGRID) [PMID 35384245]; DNAJB11 (IntAct/BioGRID) [PMID 35384245]; DST (IntAct/BioGRID) [PMID 35384245]; DUSP14 (IntAct/BioGRID) [PMID 28065597]; DUT (IntAct/BioGRID) [PMID 35384245]; DYM (IntAct/BioGRID) [PMID 28514442, 33961781]; DYNC1H1 (IntAct/BioGRID) [PMID 35384245]; DYNC2H1 (IntAct/BioGRID) [PMID 28514442, 33961781]; DYNC2LI1 (IntAct/BioGRID) [PMID 28514442, 33961781]; EBNA1BP2 (IntAct/BioGRID) [PMID 35384245]; EFNA1 (BIND/HPRD) [PMID 8755474]; EIF2B2 (IntAct/BioGRID) [PMID 28514442, 33961781]; EIF2B3 (IntAct/BioGRID) [PMID 28514442, 33961781]; EIF2B4 (IntAct/BioGRID) [PMID 28514442, 33961781]; EIF2B5 (IntAct/BioGRID) [PMID 28514442, 33961781]; EIF4G3 (IntAct/BioGRID) [PMID 28514442, 33961781]; ELMO2 (IntAct/BioGRID) [PMID 28514442, 33961781]; EMD (IntAct/BioGRID) [PMID 35384245]; EP400 (IntAct/BioGRID) [PMID 35384245]; EPHA2 (BioGRID) [PMID 33961781]; ERBB2 (BioGRID) [PMID 30898150]; ERCC6 (IntAct/BioGRID) [PMID 35384245]; EXOC5 (IntAct/BioGRID) [PMID 28514442, 33961781]; EXOC6B (IntAct/BioGRID) [PMID 28514442, 33961781].
EPHA1 interacts with EXOC7 (IntAct/BioGRID) [PMID 28514442, 33961781]; EXOC8 (IntAct/BioGRID) [PMID 28514442, 33961781]; FAM114A2 (IntAct/BioGRID) [PMID 28514442, 33961781]; FAU (IntAct/BioGRID) [PMID 35384245]; FBXO2 (BioGRID) [PMID 33961781]; FIRRM (BioGRID) [PMID 33961781]; FTSJ3 (IntAct/BioGRID) [PMID 35384245]; FYN (IntAct) [PMID 31413325]; GBF1 (IntAct/BioGRID) [PMID 28514442, 33961781]; GJB1 (BioGRID) [PMID 30401746]; GNG12 (IntAct/BioGRID) [PMID 35384245]; GNL2 (IntAct/BioGRID) [PMID 35384245]; GNL3 (IntAct/BioGRID) [PMID 35384245]; GPATCH4 (IntAct/BioGRID) [PMID 35384245]; GPN3 (IntAct/BioGRID) [PMID 28514442]; GRAMD2B (IntAct/BioGRID) [PMID 35384245]; GRB2 (IntAct/BioGRID) [PMID 35384245]; GRN (IntAct/BioGRID) [PMID 35384245]; GRWD1 (IntAct/BioGRID) [PMID 35384245]; GSDMD (IntAct/BioGRID) [PMID 35384245]; GSDME (IntAct/BioGRID) [PMID 28514442, 33961781]; GSTP1 (IntAct) [PMID 31413325]; GTPBP3 (IntAct/BioGRID) [PMID 28514442, 33961781]; GTPBP4 (IntAct/BioGRID) [PMID 35384245]; H1-0 (IntAct/BioGRID) [PMID 35384245].
EPHA1 interacts with H1-10 (IntAct/BioGRID) [PMID 35384245]; HAGH (IntAct/BioGRID) [PMID 35384245]; HAUS7 (IntAct/BioGRID) [PMID 28514442]; HEATR3 (IntAct/BioGRID) [PMID 28514442, 33961781]; HIP1R (IntAct/BioGRID) [PMID 28514442, 33961781]; HLA-DRA (BioGRID) [PMID 33961781]; HMGA2 (IntAct/BioGRID) [PMID 35384245]; HNF4A (BIND) [PMID 14988562]; HOOK2 (IntAct/BioGRID) [PMID 28514442, 33961781]; HRAS (BioGRID) [PMID 30639242]; HSP90AA1 (BioGRID) [PMID 22939624]; HSP90AB1 (IntAct) [PMID 22939624]; HSPA1A (BioGRID) [PMID 35384245]; HSPA1B (BioGRID) [PMID 35384245]; HSPA7 (BioGRID) [PMID 35384245]; HUWE1 (IntAct/BioGRID) [PMID 35384245]; IGF2BP2 (IntAct/BioGRID) [PMID 35384245]; INPPL1 (IntAct/DIP) [PMID 22244754]; IQCB1 (IntAct/BioGRID) [PMID 28514442]; IRAG2 (IntAct/BioGRID) [PMID 35384245]; JPH1 (IntAct/BioGRID) [PMID 35384245]; KARS1 (IntAct/BioGRID) [PMID 35384245]; KIF14 (IntAct/BioGRID) [PMID 28514442, 33961781]; KNTC1 (IntAct/BioGRID) [PMID 28514442, 33961781]; KRAS (BioGRID) [PMID 30639242].
EPHA1 interacts with L3MBTL1 (IntAct) [PMID 31413325]; L3MBTL2 (IntAct) [PMID 31413325]; LANCL1 (IntAct/BioGRID) [PMID 35384245]; LRBA (IntAct/BioGRID) [PMID 28514442, 33961781]; LRRN4CL (BioGRID) [PMID 33961781]; LTN1 (IntAct/BioGRID) [PMID 28514442, 33961781]; MAP3K1 (BioGRID) [PMID 25260751]; MAP4K4 (IntAct/BioGRID) [PMID 35384245]; MARCKSL1 (IntAct/BioGRID) [PMID 35384245]; MARK3 (IntAct/BioGRID) [PMID 35384245]; MECP2 (IntAct/BioGRID) [PMID 35384245]; MIGA1 (IntAct/BioGRID) [PMID 28514442, 33961781]; MKI67 (IntAct/BioGRID) [PMID 35384245]; MRPL47 (IntAct/BioGRID) [PMID 35384245]; MRPS34 (IntAct/BioGRID) [PMID 35384245]; MRTO4 (IntAct/BioGRID) [PMID 35384245]; MTHFR (IntAct/BioGRID) [PMID 28514442, 33961781]; MTMR14 (IntAct/BioGRID) [PMID 28065597]; MYO1B (IntAct/BioGRID) [PMID 35384245]; MYO1D (IntAct/BioGRID) [PMID 35384245]; NANS (IntAct/BioGRID) [PMID 35384245]; NCAPD3 (IntAct/BioGRID) [PMID 28514442, 33961781]; NCAPG2 (IntAct/BioGRID) [PMID 28514442, 33961781]; NCAPH2 (IntAct/BioGRID) [PMID 28514442, 33961781]; NF1 (IntAct/BioGRID) [PMID 28514442, 33961781].
EPHA1 interacts with NOC3L (IntAct/BioGRID) [PMID 35384245]; NOP16 (IntAct/BioGRID) [PMID 35384245]; NOP2 (IntAct/BioGRID) [PMID 35384245]; NOP53 (IntAct/BioGRID) [PMID 35384245]; NOP56 (IntAct/BioGRID) [PMID 35384245]; NOP9 (IntAct/BioGRID) [PMID 28514442, 33961781]; NPM1 (IntAct) [PMID 14968112]; NR2F2 (BioGRID) [PMID 33961781]; NSUN2 (IntAct/BioGRID) [PMID 35384245]; NUCB1 (IntAct/BioGRID) [PMID 28514442, 33961781]; NUP205 (IntAct/BioGRID) [PMID 35384245]; ONECUT1 (BIND) [PMID 14988562]; OPA1 (IntAct/BioGRID) [PMID 28514442]; OTOG (IntAct/BioGRID) [PMID 35384245]; P2RX7 (IntAct) [PMID 31413325]; PARD3 (IntAct/BioGRID) [PMID 35384245]; PAX6 (IntAct) [PMID 31413325]; PBXIP1 (IntAct/BioGRID) [PMID 28514442, 33961781]; PCDHA8 (BioGRID) [PMID 33961781]; PES1 (IntAct/BioGRID) [PMID 35384245]; PEX19 (IntAct/BioGRID) [PMID 28514442, 33961781]; PIK3R1 (IntAct/BioGRID) [PMID 31413325, 35384245]; PIK3R2 (IntAct/BioGRID) [PMID 35384245]; PKHD1 (BioGRID) [PMID 35384245]; PKM (IntAct) [PMID 24606918].
EPHA1 interacts with PLAA (BioGRID) [PMID 33961781]; PLEKHA5 (IntAct/BioGRID) [PMID 35384245]; PLEKHA6 (IntAct) [PMID 31413325]; PPP2R2A (IntAct/BioGRID) [PMID 35384245]; PPP2R5A (IntAct) [PMID 31413325]; PRKDC (IntAct/BioGRID) [PMID 28514442, 33961781, 35384245]; PRSS1 (IntAct/BioGRID) [PMID 35384245]; PTPN11 (IntAct/BioGRID) [PMID 28065597]; PTPN13 (IntAct/BioGRID) [PMID 35384245]; PVR (BioGRID) [PMID 33961781]; PWP1 (IntAct/BioGRID) [PMID 35384245]; RBM28 (IntAct/BioGRID) [PMID 35384245]; RELCH (IntAct/BioGRID) [PMID 28514442, 33961781]; REPIN1 (IntAct/BioGRID) [PMID 35384245]; RINT1 (IntAct/BioGRID) [PMID 28514442, 33961781]; RIOX1 (IntAct/BioGRID) [PMID 35384245]; RLIM (IntAct/BioGRID) [PMID 35384245]; RPL13A (IntAct/BioGRID) [PMID 35384245]; RPL14 (IntAct/BioGRID) [PMID 35384245]; RPL18 (IntAct/BioGRID) [PMID 35384245]; RPL19 (IntAct/BioGRID) [PMID 35384245]; RPL21 (IntAct/BioGRID) [PMID 35384245]; RPL26L1 (BioGRID) [PMID 35384245]; RPL27A (IntAct/BioGRID) [PMID 35384245]; RPL29 (IntAct/BioGRID) [PMID 35384245].
EPHA1 interacts with RPL36AL (BioGRID) [PMID 35384245]; RPL7 (IntAct/BioGRID) [PMID 35384245]; RPS2 (IntAct/BioGRID) [PMID 35384245]; RPS20 (IntAct/BioGRID) [PMID 35384245]; RPS23 (IntAct/BioGRID) [PMID 35384245]; RRM2B (IntAct/BioGRID) [PMID 35384245]; RRP1 (IntAct/BioGRID) [PMID 28514442, 33961781]; RRP12 (IntAct/BioGRID) [PMID 35384245]; SAAL1 (IntAct/BioGRID) [PMID 28514442, 33961781]; SBSN (IntAct/BioGRID) [PMID 35384245]; SCAI (IntAct) [PMID 31413325]; SFTPC (BioGRID) [PMID 33961781]; SGCA (BioGRID) [PMID 33961781]; SHB (IntAct) [PMID 31413325]; SHTN1 (IntAct) [PMID 31413325]; SIAE (IntAct) [PMID 31413325]; SLC22A18 (BioGRID) [PMID 33961781]; SLC39A11 (IntAct/BioGRID) [PMID 28514442, 33961781]; SLC4A7 (IntAct/BioGRID) [PMID 35384245]; SLC7A3 (BioGRID) [PMID 33961781]; SLURP1 (BioGRID) [PMID 33961781]; SMC2 (IntAct/BioGRID) [PMID 28514442, 33961781]; SMC3 (IntAct/BioGRID) [PMID 35384245]; SMG1 (IntAct/BioGRID) [PMID 28514442, 33961781]; SMG8 (IntAct/BioGRID) [PMID 28514442, 33961781].
EPHA1 interacts with SMG9 (IntAct/BioGRID) [PMID 28514442, 33961781]; SMURF1 (BioGRID) [PMID 20804422]; SMURF2 (BIND/HPRD) [PMID 15761153]; SNRNP70 (IntAct) [PMID 31413325]; SPAG9 (BioGRID) [PMID 33961781]; SRSF4 (IntAct/BioGRID) [PMID 35384245]; STAG1 (IntAct/BioGRID) [PMID 28514442, 33961781]; STAG2 (BioGRID) [PMID 33961781]; STAM2 (BioGRID) [PMID 35831314]; STAU1 (IntAct/BioGRID) [PMID 35384245]; STK17B (IntAct/BioGRID) [PMID 28514442, 33961781]; SURF6 (IntAct/BioGRID) [PMID 35384245]; SYNE1 (IntAct/BioGRID) [PMID 35384245]; SYNE2 (BioGRID) [PMID 35384245]; TANC1 (IntAct/BioGRID) [PMID 35384245]; TBC1D9 (IntAct/BioGRID) [PMID 28514442, 33961781]; TECR (IntAct/BioGRID) [PMID 35384245]; TENM3 (IntAct/BioGRID) [PMID 35384245]; TFAM (IntAct/BioGRID) [PMID 35384245]; TMEM106A (BioGRID) [PMID 33961781]; TNFSF8 (BioGRID) [PMID 33961781]; TNKS (IntAct) [PMID 31413325]; TNKS2 (IntAct) [PMID 31413325]; TNPO1 (BioGRID) [PMID 33961781]; TNPO2 (IntAct/BioGRID) [PMID 28514442, 33961781].
EPHA1 interacts with TPTE (IntAct/BioGRID) [PMID 28065597]; TRIM25 (BioGRID) [PMID 29117863]; TRIOBP (IntAct/BioGRID) [PMID 35384245]; TRMT61A (IntAct) [PMID 31413325]; TSPAN15 (BioGRID) [PMID 33961781]; TTN (IntAct/BioGRID) [PMID 35384245]; UBA1 (IntAct) [PMID 25260751]; UBE2N (IntAct) [PMID 25260751]; UBE2V1 (IntAct) [PMID 25260751]; UBE3C (BioGRID) [PMID 33961781]; USP34 (IntAct/BioGRID) [PMID 28514442, 33961781]; UTP18 (IntAct/BioGRID) [PMID 35384245]; VPS16 (IntAct/BioGRID) [PMID 28514442]; WDR13 (IntAct/BioGRID) [PMID 28514442, 33961781]; XAB2 (IntAct) [PMID 31413325]; XPO4 (IntAct/BioGRID) [PMID 28514442, 33961781]; XPOT (IntAct/BioGRID) [PMID 28514442, 33961781]; XRCC6 (IntAct/BioGRID) [PMID 35384245]; YEATS2 (IntAct) [PMID 31413325]; YTHDF3 (IntAct/BioGRID) [PMID 35384245]; ZBTB38 (IntAct) [PMID 31413325]; ZNF132 (IntAct) [PMID 31413325]; ZNF133 (IntAct) [PMID 31413325]; ZNF181 (IntAct) [PMID 31413325]; ZNF197 (IntAct) [PMID 31413325].
EPHA1 interacts with ZNF302 (IntAct) [PMID 31413325]; ZNF35 (IntAct) [PMID 31413325]; ZNF441 (IntAct) [PMID 31413325]; ZNF45 (IntAct) [PMID 31413325]; ZNF460 (IntAct) [PMID 31413325]; ZNF471 (IntAct/BioGRID) [PMID 35384245]; ZNF512 (IntAct/BioGRID) [PMID 35384245]; ZNF546 (IntAct) [PMID 31413325]; ZNF606 (IntAct) [PMID 31413325]; ZNF662 (IntAct) [PMID 31413325]; ZRANB1 (BioGRID) [PMID 35944360]; ZSCAN25 (IntAct/BioGRID) [PMID 35384245].
EPHA1 is in a complex with LCK (CORUM) [PMID 17634955]; PIK3R1 (CORUM) [PMID 17634955]; PTK2B (CORUM) [PMID 17634955].